# IL36RN

Organism: Homo sapiens
Source: Harmonizome dataset Pathway Commons Protein-Protein Interactions
Set type: interacting protein
Association: protein-protein associations from low-throughput or high-throughput protein-protein interaction data
Measurement: association by data aggregation

interleukin 36 receptor antagonist. The protein encoded by this gene is a member of the interleukin 1 cytokine family. This cytokine was shown to specifically inhibit the activation of NF-kappaB induced by interleukin 1 family, member 6 (IL1F6). This gene and eight other interleukin 1 family genes form a cytokine gene cluster on chromosome 2. Two alternatively spliced transcript variants encoding the same protein have been reported. [provided by RefSeq, Jul 2008] (NCBI Entrez Gene Database, 26525)

Genes (11):
- AGL (amylo-alpha-1,6-glucosidase and 4-alpha-glucanotransferase)
- JPH1 (junctophilin 1)
- KRT10 (keratin 10)
- MCM6 (minichromosome maintenance complex component 6)
- PAEP (progestagen associated endometrial protein)
- SKIL (SKI like proto-oncogene)
- SMAD3 (SMAD family member 3)
- SRY (sex determining region Y)
- SSBP2 (single stranded DNA binding protein 2)
- SSBP4 (single stranded DNA binding protein 4)
- ZNF512B (zinc finger protein 512B)

Link: http://www.ncbi.nlm.nih.gov/gene/26525
